oxidoreductase activity, acting on paired donors, with incorporation or reduction of molecular oxygen, reduced flavin or flavoprotein as one donor, and incorporation of one atom of oxygen
Mus musculus, Gene Ontology annotations

Catalysis of an oxidation-reduction (redox) reaction in which hydrogen or electrons are transferred from reduced flavin or flavoprotein and one other donor, and one atom of oxygen is incorporated into one donor.

Identifier: GO:0016712
Parent terms: is a monooxygenase activity; is a oxidoreductase activity, acting on paired donors, with incorporation or reduction of molecular oxygen
Child terms with annotated genes: heme oxygenase (decyclizing) activity (2); squalene monooxygenase activity (1); steroid 17-alpha-monooxygenase activity (2); steroid 21-monooxygenase activity (2); cholesterol 7-alpha-monooxygenase activity (2); testosterone 16-alpha-hydroxylase activity (8); sterol 12-alpha-hydroxylase activity (1); sterol 14-demethylase activity (1); flavonoid 3'-monooxygenase activity (1); (S)-limonene 6-monooxygenase activity (5); (S)-limonene 7-monooxygenase activity (5); cholesterol 24-hydroxylase activity (1); 24S-hydroxycholesterol 7-alpha-hydroxylase activity (3); 25-hydroxycholesterol 7-alpha-hydroxylase activity (1); leukotriene-B4 20-monooxygenase activity (12); quinine 3-monooxygenase activity (1); (R)-limonene 6-monooxygenase activity (5); arachidonate omega-hydroxylase activity (15); alpha-tocopherol omega-hydroxylase activity (3); aromatase activity (9); estrogen 16-alpha-hydroxylase activity (19); estrogen 2-hydroxylase activity (21); 1,8-cineole 2-exo-monooxygenase activity (1); fatty acid omega-hydroxylase activity (16); fatty acid omega-1 hydroxylase activity (14)
Aspect: molecular function
Evidence codes: EXP inferred from experiment; IBA biological aspect of ancestor; IDA direct assay; IEA electronic annotation; ISO sequence orthology; ISS sequence or structural similarity; NAS non-traceable author statement

Genes annotated directly (21):
- Cyp19a1 (cytochrome P450, family 19, subfamily a, polypeptide 1): enables, IDA PMID:7669221; ISO; IEA
- Cyp1a1 (cytochrome P450, family 1, subfamily a, polypeptide 1): enables, IDA PMID:8274012; IEA; ISS; IBA; 1 more
- Cyp1a2 (cytochrome P450, family 1, subfamily a, polypeptide 2): enables, IDA PMID:8274012; IEA; ISS; IBA; 1 more
- Cyp1b1 (cytochrome P450, family 1, subfamily b, polypeptide 1): enables, EXP PMID:23821647; IDA PMID:9367523; IEA; ISO; 1 more
- Cyp2c29 (cytochrome P450, family 2, subfamily c, polypeptide 29): enables, EXP PMID:9721182; IEA; IBA; ISO
- Cyp2c37 (cytochrome P450, family 2. subfamily c, polypeptide 37): enables, EXP PMID:9721182; IEA; IBA; ISO
- Cyp2c38 (cytochrome P450, family 2, subfamily c, polypeptide 38): enables, EXP PMID:9721182; IEA; IBA; ISO
- Cyp2c39 (cytochrome P450, family 2, subfamily c, polypeptide 39): enables, EXP PMID:9721182; IEA; IBA; ISO
- Cyp2c40 (cytochrome P450, family 2, subfamily c, polypeptide 40): enables, IBA; ISO
- Cyp2c50 (cytochrome P450, family 2, subfamily c, polypeptide 50): enables, EXP PMID:15102943; IEA; IBA; ISO
- Cyp2c54 (cytochrome P450, family 2, subfamily c, polypeptide 54): enables, EXP PMID:15102943; IEA; IBA; ISO
- Cyp2c55 (cytochrome P450, family 2, subfamily c, polypeptide 55): enables, EXP PMID:15102943; IEA; IBA; ISO
- Cyp2c68 (cytochrome P450, family 2, subfamily c, polypeptide 68): enables, IBA; ISO
- Cyp2c69 (cytochrome P450, family 2, subfamily c, polypeptide 69): enables, IBA; ISO
- Cyp2c70 (cytochrome P450, family 2, subfamily c, polypeptide 70): enables, IBA
- Cyp2e1 (cytochrome P450, family 2, subfamily e, polypeptide 1): enables, IEA; ISS; IBA; ISO
- Cyp2f2 (cytochrome P450, family 2, subfamily f, polypeptide 2): enables, IBA; IEA; ISO
- Cyp2r1 (cytochrome P450, family 2, subfamily r, polypeptide 1): enables, IBA
- Cyp2t4 (cytochrome P450, family 2, subfamily t, polypeptide 4): enables, IBA
- Cyp2w1 (cytochrome P450, family 2, subfamily w, polypeptide 1): enables, IBA; IEA
- Cyp4a12b (cytochrome P450, family 4, subfamily a, polypeptide 12B): enables, EXP PMID:17112342; IEA; ISO

Genes annotated directly: enables, IEA (13):
- Cyp4b1 (cytochrome P450, family 4, subfamily b, polypeptide 1)
- Cyp7b1 (cytochrome P450, family 7, subfamily b, polypeptide 1)
- Cyp3a57 (cytochrome P450, family 3, subfamily a, polypeptide 57)
- Cyp2b13 (cytochrome P450, family 2, subfamily b, polypeptide 13)
- Cyp2g1 (cytochrome P450, family 2, subfamily g, polypeptide 1)
- Cyp17a1 (cytochrome P450, family 17, subfamily a, polypeptide 1)
- Cyp2j13 (cytochrome P450, family 2, subfamily j, polypeptide 13)
- Cyp2j11 (cytochrome P450, family 2, subfamily j, polypeptide 11)
- Cyp26c1 (cytochrome P450, family 26, subfamily c, polypeptide 1)
- Cyp26b1 (cytochrome P450, family 26, subfamily b, polypeptide 1)
- Cyp2j9 (cytochrome P450, family 2, subfamily j, polypeptide 9)
- Coq6 (coenzyme Q6 monooxygenase)
- Cyp2a22 (cytochrome P450, family 2, subfamily a, polypeptide 22)

Genes annotated directly: enables, IEA; IBA (16):
Cyp2a12 Cyp2a4 Cyp2a5 Cyp2ab1 Cyp2b10 Cyp2b19 Cyp2b23 Cyp2b9 Cyp2c23 Cyp2j12 Cyp2j5 Cyp2j6 Cyp2j7 Cyp2j8 Cyp2s1 Cyp2u1

Genes annotated directly: enables, IEA; ISO (12):
- Cyp2c65 (cytochrome P450, family 2, subfamily c, polypeptide 65)
- Cyp2c66 (cytochrome P450, family 2, subfamily c, polypeptide 66)
- Cyp2d12 (cytochrome P450, family 2, subfamily d, polypeptide 12)
- Cyp2d22 (cytochrome P450, family 2, subfamily d, polypeptide 22)
- Cyp3a11 (cytochrome P450, family 3, subfamily a, polypeptide 11)
- Cyp3a13 (cytochrome P450, family 3, subfamily a, polypeptide 13)
- Cyp3a16 (cytochrome P450, family 3, subfamily a, polypeptide 16)
- Cyp3a25 (cytochrome P450, family 3, subfamily a, polypeptide 25)
- Cyp3a41a (cytochrome P450, family 3, subfamily a, polypeptide 41A)
- Cyp3a44 (cytochrome P450, family 3, subfamily a, polypeptide 44)
- Cyp3a59 (cytochrome P450, family 3, subfamily a, polypeptide 59)
- Cyp4a12a (cytochrome P450, family 4, subfamily a, polypeptide 12a)

Genes annotated directly: enables, ISO (14):
- Cyp2c67 (cytochrome P450, family 2, subfamily c, polypeptide 67)
- Cyp2d40 (cytochrome P450, family 2, subfamily d, polypeptide 40)
- Cyp4a10 (cytochrome P450, family 4, subfamily a, polypeptide 10)
- Cyp4a14 (cytochrome P450, family 4, subfamily a, polypeptide 14)
- Cyp4a29 (cytochrome P450, family 4, subfamily a, polypeptide 29)
- Cyp4a30b (cytochrome P450, family 4, subfamily a, polypeptide 30b)
- Cyp4a31 (cytochrome P450, family 4, subfamily a, polypeptide 31)
- Cyp4a32 (cytochrome P450, family 4, subfamily a, polypeptide 32)
- Cyp4f13 (cytochrome P450, family 4, subfamily f, polypeptide 13)
- Cyp4f14 (cytochrome P450, family 4, subfamily f, polypeptide 14)
- Cyp4f15 (cytochrome P450, family 4, subfamily f, polypeptide 15)
- Cyp4f16 (cytochrome P450, family 4, subfamily f, polypeptide 16)
- Cyp4f18 (cytochrome P450, family 4, subfamily f, polypeptide 18)
- Cyp4f40 (cytochrome P450, family 4, subfamily f, polypeptide 40)

Genes annotated directly: enables, IEA; IBA; ISO (5):
Cyp2d26 Cyp2d11 Cyp2d10 Cyp2d34 Cyp2d9

Complexes and other annotated entities (1):
- CoQ biosynthetic complex: enables, NAS PMID:28927698

Further genes annotated to more specific terms (12):
- Hmox1 (heme oxygenase 1)
- Cyp46a1 (cytochrome P450, family 46, subfamily a, polypeptide 1)
- Cyp7a1 (cytochrome P450, family 7, subfamily a, polypeptide 1)
- Sqle (squalene epoxidase)
- Cyp39a1 (cytochrome P450, family 39, subfamily a, polypeptide 1)
- Cyp8b1 (cytochrome P450, family 8, subfamily b, polypeptide 1)
- Hmox2 (heme oxygenase 2)
- Cyp4v3 (cytochrome P450, family 4, subfamily v, polypeptide 3)
- Cyp27a1 (cytochrome P450, family 27, subfamily a, polypeptide 1)
- Cyp21a1 (cytochrome P450, family 21, subfamily a, polypeptide 1)
- Cyp51 (cytochrome P450, family 51)
- Ahr (aryl-hydrocarbon receptor)
